microRNA set: KIAA1456
Species: Homo sapiens
Database: miEAA, miRTarBase mature

microRNAs (133):
hsa-miR-101-3p, hsa-miR-106a-3p, hsa-miR-1252-5p, hsa-miR-1273h-5p, hsa-miR-1292-3p, hsa-miR-134-3p, hsa-miR-148a-3p, hsa-miR-148b-3p, hsa-miR-149-3p, hsa-miR-152-3p, hsa-miR-15a-5p, hsa-miR-15b-5p, hsa-miR-16-5p, hsa-miR-1825, hsa-miR-1827, hsa-miR-186-5p, hsa-miR-1910-3p, hsa-miR-193b-5p, hsa-miR-195-5p, hsa-miR-197-3p, hsa-miR-24-3p, hsa-miR-2467-3p, hsa-miR-25-5p, hsa-miR-27b-5p, hsa-miR-30b-3p,
hsa-miR-3133, hsa-miR-3144-5p, hsa-miR-3151-5p, hsa-miR-3154, hsa-miR-3160-3p, hsa-miR-3173-3p, hsa-miR-3178, hsa-miR-3179, hsa-miR-3185, hsa-miR-3192-5p, hsa-miR-328-5p, hsa-miR-3612, hsa-miR-3672, hsa-miR-3689a-3p, hsa-miR-3689b-3p, hsa-miR-3689c, hsa-miR-377-5p, hsa-miR-383-3p, hsa-miR-424-5p, hsa-miR-4257, hsa-miR-4271, hsa-miR-4311, hsa-miR-4316, hsa-miR-4318, hsa-miR-4329,
hsa-miR-4434, hsa-miR-4447, hsa-miR-4472, hsa-miR-4487, hsa-miR-4516, hsa-miR-4524a-5p, hsa-miR-4524b-5p, hsa-miR-4533, hsa-miR-4537, hsa-miR-4668-3p, hsa-miR-4684-3p, hsa-miR-4716-5p, hsa-miR-4725-3p, hsa-miR-4728-5p, hsa-miR-4747-5p, hsa-miR-4768-3p, hsa-miR-4779, hsa-miR-4781-3p, hsa-miR-483-5p, hsa-miR-490-3p, hsa-miR-491-5p, hsa-miR-497-5p, hsa-miR-5008-5p, hsa-miR-501-5p, hsa-miR-503-5p,
hsa-miR-5196-5p, hsa-miR-548ac, hsa-miR-548ae-3p, hsa-miR-548ah-3p, hsa-miR-548aj-3p, hsa-miR-548am-3p, hsa-miR-548aq-3p, hsa-miR-548bb-3p, hsa-miR-548c-3p, hsa-miR-548d-3p, hsa-miR-548h-3p, hsa-miR-548j-3p, hsa-miR-548u, hsa-miR-548x-3p, hsa-miR-548z, hsa-miR-556-3p, hsa-miR-556-5p, hsa-miR-558, hsa-miR-5587-5p, hsa-miR-5703, hsa-miR-582-5p, hsa-miR-600, hsa-miR-6086, hsa-miR-6089, hsa-miR-621,
hsa-miR-646, hsa-miR-6499-5p, hsa-miR-650, hsa-miR-6511a-5p, hsa-miR-665, hsa-miR-6742-5p, hsa-miR-6758-5p, hsa-miR-6770-5p, hsa-miR-6779-5p, hsa-miR-6780a-5p, hsa-miR-6780b-5p, hsa-miR-6783-5p, hsa-miR-6785-5p, hsa-miR-6795-5p, hsa-miR-6796-5p, hsa-miR-6799-5p, hsa-miR-6801-5p, hsa-miR-6838-5p, hsa-miR-6856-5p, hsa-miR-6864-3p, hsa-miR-6883-5p, hsa-miR-6885-5p, hsa-miR-6887-5p, hsa-miR-6891-5p, hsa-miR-7106-5p,
hsa-miR-7109-5p, hsa-miR-7161-5p, hsa-miR-7851-3p, hsa-miR-7977, hsa-miR-8083, hsa-miR-873-3p, hsa-miR-874-5p, hsa-miR-922
